Organism: Caenorhabditis elegans
Source: Gene Ontology annotations
Aspect: molecular function
Evidence codes: IBA biological aspect of ancestor; IEA electronic annotation

Genes annotated directly (1):
- slc-5A12 (Sodium-dependent multivitamin transporter): enables, IBA

Genes annotated directly: enables, IEA (7):
glt-1, glt-3, glt-4, glt-5, glt-6, glt-7, mfsd-12

Further genes annotated to more specific terms (42):
- abts-1 (Anion exchange protein)
- B0303.11 (Solute carrier family 12 protein B0303.11)
- C09E8.1 (Sodium-and chloride-dependent glycine transporter 2)
- cat-1 (Major facilitator superfamily (MFS) profile domain-containing protein)
- cho-1 (High-affinity choline transporter 1)
- dat-1 (Sodium-dependent dopamine transporter)
- eat-4 (Major facilitator superfamily (MFS) profile domain-containing protein;putative vesicular glutamate transporter eat-4)
- F10E7.9 (Amino acid permease/ SLC12A domain-containing protein)
- F56F4.3 (Sodium-dependent dopamine transporter)
- hmit-1.1 (Proton myo-inositol cotransporter hmit-1.1)
- hmit-1.2 (Proton myo-inositol cotransporter hmit-1.2)
- hmit-1.3 (Proton myo-inositol cotransporter hmit-1.3)
- kcc-1 (K+/Cl-Cotransporter;Solute carrier family 12 member 6)
- kcc-2 (K+/Cl-Cotransporter)
- kcc-3 (Amino acid permease;Potassium/chloride cotransporter 3)
- mod-5 (Transporter)
- nac-1 (Sodium-dependent low-affinity dicarboxylate transporter 1)
- nac-3 (Sodium-dependent high-affinity dicarboxylate transporter 3)
- nkcc-1 (Solute carrier family 12 member 1;Solute carrier family 12 member 9)
- pitr-1 (Phosphate transporter)
- pitr-2 (Phosphate transporter)
- pitr-3 (Phosphate transporter)
- pitr-4 (Phosphate transporter)
- pitr-5 (Phosphate transporter)
- pitr-6 (Phosphate transporter)
- slc-17.1 (Sialin)
- slc-28.1 (Concentrative nucleoside transporter C-terminal domain-containing protein;Sodium/nucleoside cotransporter)
- slc-28.2 (Sodium/nucleoside cotransporter)
- snf-1
- snf-10 (Transporter)
- snf-11 (Transporter)
- snf-12 (Sodium-dependent transporter snf-12)
- snf-2 (Transporter)
- snf-3 (Sodium- and chloride-dependent betaine transporter)
- snf-5 (Sodium-dependent transporter snf-5)
- snf-6 (Sodium-dependent acetylcholine transporter)
- snf-7 (Transporter)
- snf-9 (Sodium-dependent nutrient amino acid transporter 1)
- T04B8.5 (Solute carrier family 12 member 9)
- zipt-15 (Zinc transporter ZIP8)
- zipt-16 (Zrt (ZRT), Irt- (IRT-) like Protein Transporter)
- ZK563.2 (Sodium-dependent phosphate transport protein 2B)

GO term: symporter activity
Enables the active transport of a solute across a membrane by a mechanism whereby two or more species are transported together in the same direction in a tightly coupled process not directly linked to a form of energy other than chemiosmotic energy.
Identifier: GO:0015293
Parent terms: is a secondary active transmembrane transporter activity
Child terms with annotated genes: solute:monoatomic cation symporter activity (48)
